Structure: SM2R.aaa
Species: Caenorhabditis elegans
Database: WormBase anatomy annotations
Description: post-embryonic cell of pedigree SM2R.aaa
Identifier: WBbt:0007326
Parent terms: is a post-embryonic cell

Genes expressed here (1):
- dig-1 (Mesocentin): WBPaper00028377
